GO term: translation elongation factor binding
Species: Danio rerio
Database: Gene Ontology annotations
Description: Binding to a translation elongation factor, any polypeptide factor involved in the peptide elongation in ribosome-mediated translation.
Identifier: GO:0061770
Parent terms: is a protein binding
Aspect: molecular function
Evidence codes: IPI physical interaction

Genes annotated directly (1):
- zgc:103482 (zgc:103482): enables, IPI with eef2b PMID:36653451
